TUHR4TKB
Homo sapiens, Harmonizome dataset CCLE Cell Line Gene Mutation Profiles

A immortal human kidney-derived cell line cell that has the characteristics: Japanese renal carcinoma cells. Cell growth is slow. (Cell Line Ontology, CLO_0050898)

Set type: cell line
Association: gene-cell line associations by mutation of gene in cell line
Measurement: gene mutation by hybrid capture sequencing

Genes (88):
VEGFC, GRIA3, PAX3, PRKD2, CIT, DIP2C, IFNB1, NPM1, CACNB2, EIF3A, NSD1, MERTK, MAP2K4, PIK3CD, CDK18, RIF1, ADGRG4, ALPK1, NPR1, OBSCN, CHIC2, PKDCC, NUP210, MAP2K1, FHIT,
CDK12, ITPR2, NFIA, ADAM28, TRPS1, RECQL4, CEP43, CDK11B, DDR2, DACH1, GUCY2C, RELA, PIK3C2B, TTN, HNRNPH1, TEK, SCYL2, STKLD1, SIK2, LRGUK, ATR, RALBP1, AKT1, MAML3, MAP3K14,
MCM4, NCAM1, HIF1A, PML, ATP8B1, KMT2A, CLTCL1, FN1, MYT1, CRP, PIK3C3, ITGB1, ETV1, ADARB2, TPR, EPHA6, CREB3L2, TRPM8, FASN, ERBB4, ILK, PXDN, PRKDC, XPO5, KLK7,
MAP4K4, PIK3C2G, STK31, PDE4DIP, VPS13B, TRRAP, BLM, PI4K2A, AKAP12, NR1H2, FLI1, AURKC, BTG1
